diaphragm morphogenesis (GO:0060540)
Mus musculus, miEAA, GO Annotations indirect mature

microRNAs (1):
- mmu-miR-1a-3p
